Organism: Homo sapiens
Source: miEAA, GO Annotations mature

microRNAs (2):
- hsa-miR-125a-5p
- hsa-miR-145-3p

microRNA set: negative regulation of interleukin-16 production (GO:0032699)
